Gene list: SARS-CoV perturbation; 209 Up Genes from GEN3VA; Human bronchial epithelial 2B4 cells; Accession: GSE17400 Platform: GPL570; Entry 2
Species: Homo sapiens
Database: Enrichr library COVID-19 Related Gene Sets 2021
Study: GSE17400
Set type: gene sets from coronavirus studies: infection signatures, host interactors and screen hits
Resource: https://maayanlab.cloud/covid19/

Genes (141):
AGR3 ALDH3A1 APCDD1 ARRDC3 ARSI ASB12 ATF3 ATP1A3 BBOX1 BCL3 BMP10 BMP15 BPIFB4 C6 CALML5 CCL20 CCL27 CD163L1 CD1B CD69 CDH9 CH25H CLDN14 CNGA3 CRABP2
CREB5 CSMD3 CSRNP1 CUBN CXCL1 CXCL3 CXCL8 CYP1A1 DHH DNAJB4 DRD1 DUSP1 DUSP8 DUSP9 EBI3 EGR1 EGR2 EGR3 EGR4 FAM171A1 FBLN2 FOS FOSB FOXF2 GABRA3
GAGE1 GEM GHRH GPR101 GPR63 GYPC HBM HCRT HIGD1B HSPA6 IFNB1 IFNL2 IKZF3 IL11 IL1A IL20 IL32 IL6 INHBA ISL2 ISX JAKMIP1 JUN JUNB KLHL11
KRT5 KRTAP9-8 LGALS14 LHX5 LIN28B LRRC4C MADCAM1 MAGEB1 MEFV MEIG1 MNDA MROH2A MT-ND6 MT1X MYRFL NFKBIA NOXRED1 OR10C1 OR1A2 OR6A2 ORM1 PER1 PGAM2 PIRT PLEKHO1
POU6F2 PPP1R15A PRR23D2 PTX3 RAB11B RASD2 REL RPL38 RPS11 RRAD RSPO1 S100P SERPINI1 SERTAD1 SHANK3 SIGLEC10 SLC16A8 SLC9A3 SOX21 SPATA25 SPI1 SPIN2A SSTR5 STX19 TBC1D10C
TMEFF2 TMEM126B TNF TNFAIP3 TNNC2 TPSD1 TRAF1 TRIML1 TSTD2 UBQLNL WFDC10B YWHAE ZC2HC1B ZFP2 ZNF28 ZNF816
